microRNA set: basolateral plasma membrane
Species: Mus musculus
Database: miEAA, miRPathDB GO Cellular component mature

microRNAs (1):
- mmu-miR-142a-5p
